Organism: Rattus norvegicus
Source: Rat Genome Database disease ontology annotations
Evidence codes: ISO sequence orthology

Genes annotated directly (3):
- Pmvk (phosphomevalonate kinase): ISO from ClinVar PMID:30942823
- Slc17a9 (solute carrier family 17 member 9): ISO from ClinVar PMID:25741868
- Mvd (mevalonate diphosphate decarboxylase): ISO from ClinVar PMID:25741868

Further genes annotated to more specific terms (3):
- Fdps (farnesyl diphosphate synthase)
- Mvk (mevalonate kinase)
- Rnu12 (RNA, U12 small nuclear)

Disease: porokeratosis
A heritable disorder of faulty keratinization characterized by the proliferation of abnormal clones of KERATINOCYTES and lesions showing varying atrophic patches surrounded by an elevated, keratotic border. These keratotic lesions can progress to overt cutaneous neoplasm. Several clinical variants are recognized, including porokeratosis of Mibelli, linear porokeratosis, disseminated superficial actinic porokeratosis, palmoplantar porokeratosis, and punctate porokeratosis.
Identifier: DOID:3805
Synonyms: disseminated superficial actinic porokeratosis; linear porokeratosis; palmoplantar porokeratosis; punctate porokeratosis
Parent terms: is a keratosis; is a Genetic Skin Diseases
Child terms with annotated genes: Porokeratosis 3, Multiple Types (1); Porokeratosis 7, Multiple Types (1); Porokeratosis 9, Multiple Types (1); Porokeratosis, Disseminated Superficial Actinic, 3 (1); Craniosynostosis, Anal Anomalies, and Porokeratosis (1); Porokeratosis, Disseminated Superficial Actinic, 8 (1); Porokeratosis 1, Multiple Types (1)
